# Classically-activated macrophage, Peritoneal cavity

Organism: Mus musculus
Source: CellMarker 2.0
Tissue: Peritoneal cavity
Condition: normal

Marker genes (3):
- Cd86 (CD86 antigen): experiment (PMID 34970274)
- Cd36 (CD36 molecule): experiment (PMID 34970274)
- Cd53 (CD53 antigen): experiment (PMID 34970274)

Papers: Transcriptional Profiling of Mouse Eosinophils Identifies Distinct Gene Signatures Following Cellular Activation. Frontiers in immunology 2022 (PMID 34970274)
